Gene set: Fetal Development-L1-Trophoblast Giant Cells
Species: Homo sapiens
Database: Enrichr library Azimuth 2023
Set type: marker genes of a cell type
Resource: https://azimuth.hubmapconsortium.org/

Genes (9):
- CSH2 (chorionic somatomammotropin hormone 2)
- FBLN1 (fibulin 1)
- TFPI2 (tissue factor pathway inhibitor 2)
- CGA (glycoprotein hormones, alpha polypeptide)
- PSG1 (pregnancy specific beta-1-glycoprotein 1)
- KISS1 (KiSS-1 metastasis suppressor)
- CYP19A1 (cytochrome P450 family 19 subfamily A member 1)
- PAPPA (pappalysin 1)
- ADAM12 (ADAM metallopeptidase domain 12)
